Organism: Saccharomyces cerevisiae
Source: YeastEnrichr library PPI Hubs BioGRID 2018
Set type: interaction partners of the named gene

Genes (116):
MLP2 MSH1 BNI1 PAT1 NUP192 IPL1 DHH1 PEX30 OPT1 VBA5 HFI1 SAM50 NSL1 EDC3 PTA1 RSP5 PXA1 GCN2 MLP1 ATG27 YOL075C SNQ2 MID1 RPN10 PHO85
LSM2 STE12 MIC60 GAS2 RPT5 KSP1 TRX2 NHP10 ELO3 RTT107 SRO9 YEF3 UBP3 SNF1 MNT3 GIS2 FUS1 IME2 ERV29 RPS22B NAP1 BRE5 YCK1 VMA11 SSA1
EFM4 UBC TPK1 TOM71 CTK1 RPS22A RPP0 PRE1 NUP159 COX20 TEF4 CDH1 LSM4 SEC10 LSM3 YIH1 SWP1 PUF3 ORM2 SSB2 YEH1 SBP1 CWH41 RBG2 SUP35
EFB1 KOG1 CLB2 HSL1 MCY1 HSP82 KAR2 ACTA2 SMT3 CDC43 RPF2 TCB2 RLP7 CDC28 ESC1 DBF2 VAC14 PSG1 ULP2 TIF6 LSM1 CSE4 NUP42 CEX1 SCD6
NYV1 DSN1 YCK2 SBA1 SAN1 MTR10 RPN11 SSC1 PHO91 GNP1 CAM1 RPN1 FIN1 BUD27 HYP2 MDM32

Set: TEF2
